Set: Fatal infantile encephalomyopathy
Species: Homo sapiens
Database: Enrichr library Rare Diseases GeneRIF ARCHS4 Predictions
Set type: genes associated with a disease
Resource: https://www.ncbi.nlm.nih.gov/gene/about-generif

Genes (200):
AAMP, ABC7-481722F1.1, ADISSP, ADRM1, AFG3L2, AHCY, AK2, AKR1B10P1, APEH, APRT, ARMC6, ATAD3A, ATP5F1B, ATP5MC1, AUP1, AURKAIP1, BAK1, BCAP31, BRMS1, C1QBP, CCDC137, CCDC47, CCDC86, CCT3, CCT5,
CCT6A, CCT7, CDC37, CDC45, CDK4, CHCHD2, CHMP1A, CKS2, CLUH, COMTD1, COX5A, CS, CYC1, DCXR, DDX39A, DDX49, DDX54, DHX37, DNPH1, DPH2, DTYMK, DYNC2I2, EBNA1BP2, ECHS1, EDF1,
EIF3B, EIF3G, EIF3K, EIF5A, EIF6, ELAC2, ETF1, ETFA, FAM174C, FAM187B2P, FARSA, FEN1, FH, GADD45GIP1, GEMIN4, GFUS, GLRX2, GOT2, GPR19, GPX4, GRPEL1, GRWD1, GSTO1, HDGF, HM13,
HNRNPAB, HNRNPF, HSD17B10, HSPA9, IFRD2, IMP4, IMPDH2, ISOC2, JTB, LMAN2, LONP1, LSM4, MAF1, MCM10, MCM2, MCM7, MDH2, METTL1, MIF, MRPL11, MRPL12, MRPL21, MRPL24, MRPL28, MRPL37,
MRPL41, MRPL58, MRPS2, MRPS34, MRPS7, MRTO4, MTHFD1, MYBBP1A, MYBL2, NAA10, NAXE, NDUFAB1, NDUFV1, NENF, NHP2, NME2, NOC2L, NPM3, NR2C2AP, NUDC, OAZ1, PA2G4, PDHA1, PES1, PFN1P3,
PGAM1, PHB1, PHB2, POLD2, POLR2E, POLRMT, POP7, PPAN, PPIA, PPIF, PPM1G, PPP1R14B, PRDX1, PRELID1, PRMT1, PRMT3, PRPF19, PSMA7, PSMC3, PSMD14, PSMD8, PTGES2, RBM42, RER1, RNPEP,
RPL27, RPL8, RPN1, RPS19BP1, RPS5, RPUSD1, RRP9, RRS1, RUVBL2, S100A5, SDHB, SEC13, SGTA, SIVA1, SLBP, SLC25A10, SLC25A11, SLC25A3, SLC25A5, SMARCD2, SNRPB, SPR, SRM, SSNA1, STIP1,
STOML2, STRA13, SYNGR2, THAP7, THOP1, TK1, TNK1, TOMM40, TRAP1, TRMT1, TRMT61A, TUBB4B, TUFM, UQCRC1, UQCRFS1, USP5, VCP, VDAC1, VDAC2, WDR18, WDR4, WDR5, XRCC6, YIF1B, ZDHHC12
